microRNA set: FXYD6
Species: Homo sapiens
Database: miEAA, NPInter mature

microRNAs (26):
hsa-miR-4277, hsa-miR-3191-3p, hsa-miR-377-3p, hsa-miR-654-3p, hsa-miR-541-3p, hsa-miR-3152-3p, hsa-miR-497-3p, hsa-miR-181a-2-3p, hsa-miR-1229-3p, hsa-miR-4325, hsa-miR-4283, hsa-miR-525-3p, hsa-miR-650, hsa-miR-34b-3p, hsa-miR-2117, hsa-miR-652-3p, hsa-miR-455-3p, hsa-miR-647, hsa-miR-520a-3p, hsa-miR-760, hsa-miR-449c-3p, hsa-miR-367-3p, hsa-miR-4269, hsa-miR-3188, hsa-miR-875-3p,
hsa-miR-140-3p
